Compounds and their targets, DGIdb
Organism: Homo sapiens

Ropeginterferon: JAK2 (JAX-CKB)
HSV1-dICP0: JAK2 (JAX-CKB)
AC-430: JAK2 (inhibitor; ChEMBL)
LS-104: JAK2 (inhibitor; ChEMBL)
NS-018: JAK2 (inhibitor; ChEMBL)
XL-019: JAK2 (inhibitor; ChEMBL)
FEDRATINIB HYDROCHLORIDE: JAK2 (inhibitor; ChEMBL); FLT3 (inhibitor; ChEMBL)
RUXOLITINIB PHOSPHATE: JAK2 (inhibitor; ChEMBL); JAK1 (inhibitor; ChEMBL)
AZD-1480: JAK2 (inhibitor; ChEMBL); STAT5A (DTC); STAT3 (DTC)
GANDOTINIB: JAK2 (inhibitor; ChEMBL, GuideToPharmacology, JAX-CKB, MyCancerGenome); JAK3 (inhibitor; GuideToPharmacology)
ROVADICITINIB: JAK2 (inhibitor; GuideToPharmacology)
COMPOUND 11 [PMID: 35653642]: JAK2 (inhibitor; GuideToPharmacology)
COMPOUND 13 [PMID: 35653642]: JAK2 (inhibitor; GuideToPharmacology)
ITACNOSERTIB: JAK2 (inhibitor; GuideToPharmacology); ACVR1 (inhibitor; GuideToPharmacology); FLT3 (JAX-CKB)
IVARMACITINIB: JAK2 (inhibitor; GuideToPharmacology); JAK1 (inhibitor; GuideToPharmacology)
LONDAMOCITINIB: JAK2 (inhibitor; GuideToPharmacology); JAK1 (inhibitor; GuideToPharmacology)
WXFL10203614: JAK2 (inhibitor; GuideToPharmacology); JAK1 (inhibitor; GuideToPharmacology)
HG-10-102-01: JAK2 (inhibitor; GuideToPharmacology); LRRK2 (inhibitor; GuideToPharmacology)
AZ960: JAK2 (inhibitor; GuideToPharmacology, JAX-CKB)
AC430: JAK2 (inhibitor; GuideToPharmacology, TdgClinicalTrial)
NIBR3049: JAK3 (JAX-CKB)
SNA-125: JAK3 (TTD)
Pyrazolopyridine derivative 4: JAK3 (TTD)
Imidazopyridazine derivative 1: JAK3 (TTD)
Pyrazolopyridine derivative 1: JAK3 (TTD)
Tricyclic compound 1: JAK3 (TTD)
Pyrrole six-membered heteroaryl ring derivative 1: JAK3 (TTD)
Pyrazolopyridine derivative 6: JAK3 (TTD)
Ruxolitinib derivative 2: JAK3 (TTD)
Isoxazole derivative 1: JAK3 (TTD)
PMID27774822-Compound-Figure10Example19: JAK3 (TTD)
PMID27774822-Compound-Figure2Example1-1left: JAK3 (TTD)
PMID27774822-Compound-Figure2Example1-1right: JAK3 (TTD)
PMID27774822-Compound-Figure6Example2: JAK3 (TTD)
Pyrazolopyridine derivative 2: JAK3 (TTD)
Tricyclic heterocycle derivative 2: JAK3 (TTD)
Pyrrolo-pyrazine derivative 2: JAK3 (TTD)
PMID27774824-Compound-Figure5Example13: JAK3 (TTD)
Five-and-six-membered heterocyclic compound 1: JAK3 (TTD)
PMID27774822-Compound-Figure2Example4-3: JAK3 (TTD)
